Organism: Schizosaccharomyces pombe
Source: PomBase single-locus phenotype annotations

Genes whose perturbation gives this phenotype (1):
- mxr2 (peptide-methionine (R)-S-oxide reductase Mxr2): mxr2+ (wild_type, Overexpression, cell growth assay) PMID:23456650

Phenotype: resistance to L-methionine (R)-S-oxide
An increased chemical resistance phenotype observed in the vegetative growth phase of the life cycle in which cells grow in the presence of a higher concentration of L-methionine (R)-S-oxide than normal.
Identifier: FYPO:0003115
Synonyms: resistance to L-methionine (R)-S-oxide during vegetative growth; resistant to L-methionine (R)-S-oxide
Parent terms: is a increased resistance to chemical during vegetative growth
